# cerebellar granule cell differentiation

Organism: Homo sapiens
Source: Gene Ontology annotations
Aspect: biological process
Evidence codes: IEA electronic annotation; IMP mutant phenotype; ISS sequence or structural similarity

The process in which neuroblasts acquire specialized structural and/or functional features that characterize the mature cerebellar granule cell. Differentiation includes the processes involved in commitment of a neuroblast to a granule cell fate. A granule cell is a glutamatergic interneuron found in the cerebellar cortex.

Genes annotated directly (6):
- CBLN1 (cerebellin 1 precursor): involved in, ISS; IEA
- GRID2 (glutamate ionotropic receptor delta type subunit 2): involved in, ISS; IEA
- KNDC1 (kinase non-catalytic C-lobe domain containing 1): involved in, ISS
- NRXN1 (neurexin 1): involved in, ISS
- OPHN1 (oligophrenin 1): involved in, IMP PMID:27160703
- PROX1 (prospero homeobox 1): involved in, ISS; IEA

Identifier: GO:0021707
Parent terms: is a cell differentiation in hindbrain; is a central nervous system neuron differentiation; is a glutamatergic neuron differentiation; part of cerebellar granular layer formation
